dots
Homo sapiens, Harmonizome dataset GeneRIF Biological Term Annotations

Set type: biological term
Association: gene-biological term associations from literature-supported statements describing functions of genes
Measurement: association by literature curation

Genes (13):
- RS1 (retinoschisin 1)
- HMOX1 (heme oxygenase 1)
- CFH (complement factor H)
- NLGN1 (neuroligin 1)
- NES (nestin)
- ETV4 (ETS variant transcription factor 4)
- MAPT (microtubule associated protein tau)
- VIM (vimentin)
- ITGB2 (integrin subunit beta 2)
- MUC1 (mucin 1, cell surface associated)
- CA12 (carbonic anhydrase 12)
- AKT1 (AKT serine/threonine kinase 1)
- VDR (vitamin D receptor)
